impaired somite development
Mus musculus, Mouse Genome Informatics, Mammalian Phenotype annotations of single-gene genotypes

atypical process of somite formation with the result of fewer or none of these cell masses being formed

Identifier: MP:0009768
Parent terms: is a abnormal somite development
Child terms with annotated genes: incomplete somite formation (42); failure of somite differentiation (46)

Genes whose perturbation gives this phenotype (19):
- Akap17b (A kinase anchor protein 17B): Akap17b<Gt(RRI131)Byg>/Y
- am (amputated): am/am PMID:670324
- Arpc5 (actin related protein 2/3 complex, subunit 5): Arpc5<em1.1Mway>/Arpc5<em1.1Mway> PMID:37382373
- Cyfip1 (cytoplasmic FMR1 interacting protein 1): Cyfip1<l7Rl1-3R>/Cyfip1<l7Rl1-3R>; Cyfip1<l7Rl1-2R>/Cyfip1<l7Rl1-2R>; Cyfip1<Gt(XG769)Byg>/Cyfip1<Gt(XG769)Byg>
- Dact1 (dishevelled-binding antagonist of beta-catenin 1): Dact1<tm1.1Bnrc>/Dact1<tm1.1Bnrc> PMID:19701191
- Dnmt1 (DNA methyltransferase 1): Dnmt1<tm2Enl>/Dnmt1<tm2Enl> PMID:8898232
- Gt(ROSA)26Sor (gene trap ROSA 26, Philippe Soriano): Gt(ROSA)26Sor<tm4(tetO-RNAi:T)Bgh>/Gt(ROSA)26Sor<+> PMID:20350929; Gt(ROSA)26Sor<tm5(tetO-RNAi:T)Bgh>/Gt(ROSA)26Sor<+> PMID:20350929
- Mthfd1 (methylenetetrahydrofolate dehydrogenase (NADP+ dependent), methenyltetrahydrofolate cyclohydrolase, formyltetrahydrofolate synthase): Mthfd1<tm1.1Rzn>/Mthfd1<tm1.1Rzn> PMID:23704330
- Nr6a1 (nuclear receptor subfamily 6, group A, member 1): Nr6a1<tm1d(EUCOMM)Wtsi>/Nr6a1<tm1d(EUCOMM)Wtsi> PMID:23762465
- Otx2 (orthodenticle homeobox 2): Otx2<tm1Sla>/Otx2<tm1Sla> PMID:8565836
- Pak2 (p21 (RAC1) activated kinase 2): Pak2<tm1Rjak>/Pak2<tm1Rjak> PMID:21499899
- Rad9b (RAD9 checkpoint clamp component B): Rad9b<tm1Lieb>/Rad9b<tm1Lieb> PMID:20842695; Rad9b<tm1Lieb>/Rad9b<+> PMID:20842695
- Rnaseh2b (ribonuclease H2, subunit B): Rnaseh2b<tm1Hgu>/Rnaseh2b<tm1Hgu> PMID:22579044
- Ror2 (receptor tyrosine kinase-like orphan receptor 2): Ror2<Y324C>/Ror2<Y324C> PMID:22216013
- Tbx6 (T-box 6): Tbx6<tm1Pa>/Tbx6<tm1Pa> PMID:9490412
- Tcf15 (transcription factor 15): Tcf15<tm1Eno>/Tcf15<tm1Eno> PMID:8955271
- Txnrd1 (thioredoxin reductase 1): Txnrd1<tm1.1Marc>/Txnrd1<tm1.1Marc> PMID:15713651
- Vrtn (vertebrae development associated): Vrtn<em#Lhhg>/Vrtn<em#Lhhg> PMID:29904281
- Wdr35 (WD repeat domain 35): Wdr35<tm2a(EUCOMM)Hmgu>/Wdr35<yeti> PMID:21473986; Wdr35<yeti>/Wdr35<yeti> PMID:21473986

Further genes annotated to more specific terms (79):
Afdn, Amn, Bcor, Brca1, Cdh5, Chrd, Cripto, Cubn, Daxx, Dctn1, Ddx11, Dhx30, Dll1, Ehmt1, Elof1, Eng, Ep300, Epb41l5, Fgf8, Fgfr1, Fn1, Folr1, Gcsh, Hand2, Hes7,
Hif1a, Hira, Hsd17b12, Itga5, Kat2a, Lefty2, Lrp6, Map4k4, Mdm4, Mecom, Mef2c, Mesp1, Mesp2, Mgat1, Mib1, Msgn1, Ncstn, Nkx2-5, Nodal, Nr2f2, Nrarp, nt, Pagr1a, Palb2, Paxip1,
Pdgfra, Pdpk1, Plk4, Poglut1, Prkci, Psen1, Ptk2, Ptpn11, Qki, Rac1, Rad17, Rasa1, Rbl2, Rbm3, Rev3l, Rf, Ripply2, Rrn3, Scx, Slc34a2, Supt20, T, Tal1, Tcf7l1, Tenm4,
Vcl, Vps26a, Wasf2, Wnt3a
